Organism: Gallus gallus
Source: Gene Ontology annotations
Aspect: biological process
Evidence codes: IBA biological aspect of ancestor; IEA electronic annotation

Genes annotated directly (4):
- ACER3 (alkaline ceramidase 3): involved in, IEA
- AGK (acylglycerol kinase): involved in, IBA
- ASAH1 (N-acylsphingosine amidohydrolase (acid ceramidase) 1): involved in, IEA
- SPHK1: involved in, IBA

Genes annotated directly: involved in, IBA; IEA (4):
- ACER1 (alkaline ceramidase 1)
- ACER2 (alkaline ceramidase 2)
- SPTLC1 (serine palmitoyltransferase long chain base subunit 1)
- SPTLC3 (serine palmitoyltransferase long chain base subunit 3)

GO term: sphingosine biosynthetic process
The chemical reactions and pathways resulting in the formation of sphingosine (sphing-4-enine), trans-D-erytho-2-amino-octadec-4-ene-1,3-diol, a long chain amino diol sphingoid base that occurs in most sphingolipids in animal tissues.
Identifier: GO:0046512
Synonyms: sphingosine anabolism; sphingosine biosynthesis; sphingosine formation; sphingosine synthesis
Parent terms: is a sphingosine metabolic process; is a diol biosynthetic process; is a sphingoid biosynthetic process
